PMC9301135-DataSheet1.xlsx-down Matrisome Genes TF pert-Unnamed 12
Homo sapiens, Enrichr library Rummagene signatures

Study: PMC9301135
Set type: gene sets mined from supplementary tables of open-access papers
Resource: https://rummagene.com/

Labelled down (37):
CCBE1, CCN1, CPN2, CRIM1, DCN, EFEMP1, EPGN, EREG, FBLN5, FBN1, FBN2, FGF4, FN1, IGFBP7, IL1B, IL6, LGALS1, LTBP1, MFAP5, NRG1, NTNG2, OGFOD1, PRELP, S100A16, S100A8,
SERPINB3, SERPINB4, SERPINE1, SERPINE2, SPARC, SRGN, SRPX2, SULF1, TGFB2, VCAN, WNT11, WNT5A
